# BRD4 (bromodomain containing 4) (part 1 of 6)

Organism: Homo sapiens
Source: TFLink, small- and large-scale evidence

Targets (18505):
ADAM32, ZNF200, BBOX1, PRMT6, RP1, HSPA12A, SPRR3, IFT88, KYNU, USP10, NFATC3, ASIC4, SUSD2, CDK9, CD2BP2, NIP7, RAB39B, TNRC6A, ARHGAP42, LEUTX, AEBP2, MPP7, TIMM8A, HCN1, URI1,
APOBEC2, LRRIQ3, LIG3, ERN2, TGFBR1, TTC39B, TRAPPC11, S100A7P3, JAKMIP3, SLC39A7, TNFRSF1A, TDRD1, SLC5A6, MSH3, ATAD1, R3HDML, GRK4, NCR2, CCNE1, ANGEL2, SLC52A2, FUT5, DNAI7, TRBV6-5, TRAF3,
SCIN, CAMK2G, IHH, RHEBL1, SOX5, POTEJ, DCLK3, MMRN2, MICU1, TNFAIP3, CRYBA2, ESS2, ADAMTS17, IGFBP5, KCNJ9, AGAP6, USHBP1, BLM, H2AC20, CACNG7, AAMDC, TMEM214, REPIN1, EIF2D, CCDC127,
FBXO40, ABCC6, OLAH, TUBGCP4, TNNI2, TRPM4, ARHGAP24, FXYD7, SAP30L, ERVFRD-1, HDAC7, ARL8B, SIGLEC6, CSRNP3, TAFA2, SMC4, KCNG3, ZBTB25, KCNAB1, BST1, NEUROD6, IFTAP, HOXD8, MAGEA1, ZNF578,
ZNF557, RASD1, EPB41L4A, SNAI2, TRAV38-1, RPL36, A1BG, MTSS1, CDC73, SLCO2A1, OSBPL8, DMAC2L, OR7G1, UBE2S, RABEP1, PRORP, DHX57, GDF6, SMIM10L2B, OPTN, SCGB2B2, TCEAL3, FUT4, DENR, FRMPD4,
LZTFL1, SPPL3, SLIT3, STK11IP, CYB5R1, ANKRD22, TMEM37, DHCR24, HIVEP3, TLK1, TARBP2, CTBS, NOP9, CCT5, CMBL, ZNF878, CACHD1, SRRT, SLFN13, B4GALT5, ZNF493, NNT, TXNDC12, PRSS27, ZBTB34,
CYP1A1, TRAJ4, NIF3L1, SLC39A1, HR, ZNF664, HOXC9, GLB1, NCS1, LDB3, NDUFA13, IGHV3-30-5, KCTD13, EMB, TMEM38B, MUC2, AUP1, NUS1, ZNF765, ARAP3, POLD2, DDX20, TMEM222, ZNF215, IFNAR1,
RPS19BP1, EPG5, EXOSC10, SPTB, AIRIM, RARA, DDX60, B4GALNT1, RABL6, CENPVL3, RLN3, MT-ATP8, CEP55, CFL2, ANKRD20A1, GRM8, CYTH3, RGS13, ZNF385D, SLC22A17, TSEN2, NUDT13, NAV1, DDX3X, PKIA,
MTPN, TRAV26-1, MARS1, MAGEB2, CCNA2, SPATS2L, ZC3H3, ADAM2, HPS5, TEX53, SCGB3A1, TRBJ2-3, RNF182, ERICH6, EPS8L1, LMCD1, HSF1, RSPH1, ZNF736, ACACB, VIL1, SPIN3, TUBB8, PCDHB5, REEP5,
SLC35A3, TAF1C, POC1B-GALNT4, RPS6KB1, IQCF2, BCL7C, PPM1B, MEPE, ZNF234, SCRN2, FAM221B, TMEM150A, FAM170B, DTD2, ANKRD63, MYO1E, EFL1, LMNB2, ZNF438, ZNF800, ARPIN, DUOXA2, SF3B1, HECA, MT-ND1,
RUMY1, ZNF534, USP47, PAAF1, ZFYVE27, FMOD, ANAPC15, TENM2, TMEM11, COMT, PAGE5, PAQR3, TAS2R39, UNC13D, PCNP, PLAC9, COMMD3-BMI1, RNF44, ZNF689, GBP4, OAF, ANKRD35, RYR1, EOMES, OFCC1,
GNB4, PCDH15, DSG4, DEFB110, C13orf42, SAMSN1, MS4A3, DNAJC7, ZSCAN26, ZNF318, PCDHA6, TBC1D21, TRBJ2-6, CACNG6, CCL16, CCDC32, PCDH20, TMEM87B, CDH26, ZNF770, GPSM3, RAP2A, CCNH, CLSPN, NPC1L1,
GORASP1, IL16, RB1, DDHD2, AVPR1B, HUS1, COQ10A, LACTB2, NKD1, KIAA2013, TMEM33, EEIG1, TIPE2, MYL5, ALG3, SULT2B1, SLC17A7, SI, RPL37A, MSH5, C16orf54, UBN1, PGCKA1, SYT8, CASP9,
FUBP3, LRP12, RNF111, MC5R, TMEM121B, TMEM221, FBXW4, PRKCE, RNASE11, CCDC6, NKRF, FAM135B, VASP, SNX18, CST2, CEP295, ALOX5AP, HSPB7, ELL2, IQCF1, OPN1LW, LMO7DN, PIR, CNN3, LYPD4,
CENPA, PLAT, TMEM14C, C5, MYADM, VWA5B2, TSPOAP1, CSRP1, ZNF691, SAMD3, GTPBP6, HHLA1, VAPA, NAMPT, OR6B3, SPRR2A, C5AR1, EXOC3L1, TACSTD2, GABRG3, KIF5B, SLC18A2, SSC5D, TEF, CKB,
MRAP2, DIMT1, EIF4H, ABCC1, C3orf62, ZNF432, QTRT2, C7, HOXD10, CTBP1, CRELD1, BCL7B, PAPOLB, RCC1L, MAST3, KRTAP1-5, FGD1, SLC26A7, HAGHL, TRIM32, PMEL, CYFIP1, HOXB7, GPATCH1, MTIF2,
SOX2, SUPT20H, SGMS2, TFB1M, UTS2R, DPP10, ZNF14, LYPD2, EP300, SPATA18, GGN, LIN7C, NPRL2, WBP2, UGT2B7, PAGE4, MCIDAS, DRC12, MASTL, SH2D4A, PRELID3B, KLRK1, CTPS1, TTI1, HOXA1,
HIRA, SYNPO2, KAT6A, IGHV3-43, GPHB5, GPATCH3, RNF20, GCSAML, NUDT19, BAG3, MAB21L2, SF3A2, REC114, U2AF1L4, ZNF226, AKAP19, TBX18, CXCR4, LSR, DSN1, ACSM1, PODXL2, EPHA5, MDM2, NKIRAS1,
GRIN2C, RBM8A, EXOC3L2, PCDHGA7, NUP133, SERPINA6, KRTAP17-1, SOX17, DYNLT1, EIF4EBP3, HJURP, ZNF384, ZNF580, VSTM1, OR5AN1, KIAA0586, EFHD1, CFHR5, SIGIRR, WWOX, TSLIG2, TRBV7-2, KRT38, UBXN1, ERI1,
CDK2AP1, COPB2, SERPINI1, TMEM218, PCDHGA9, DUS1L, PRDM2, AMN, SNAP47, ASB9, CNPY4, MRPL23, SNRNP70, KIF26A, TRIM47, ANKRD30A, C6, SLC15A4, ELSPBP1, SPIDR, ARHGAP6, LIG4, ZNF865, PPRC1, CEP192,
ASB10, IMMP2L, FOXF2, SSPOP, FGA, DCAF5, P2RY10, ARPC3, PEX39, TRIM10, TBC1D10A, HOMER2, MFRP, CST7, SH2B1, ART4, CCDC126, WDR91, UGGT2, ZCCHC2, KDM4C, USPL1, PLA2G2F, YPEL5, APBB3,
FYCO1, UQCC6, SPEM3, SCO1, PTPRT, ZNF793, VPS37D, ALG5, TMEM254, INSC, SMARCC1, BICD2, SMIM7, ARHGAP17, SPRED3, FOXRED2, NLRP5, BIRC7, IL31RA, CEACAM3, HAUS6, ABHD17B, HTN1, DNAJC9, PIGP,
MBTPS1, ANAPC4, SERPINF1, TAF9, AADACL3, GPR142, RSPH10B, SNX25, BCAP31, IGKV1-8, NHERF4, TIAM1, NAGS, LYL1, SPRR2B, TMEM39A, ADAMTS9, SFN, BAP18, SLC66A1, CDKN1C, THAP10, TP53BP2, APH1A, NUAK2,
PKLR, HOXD13, SOCS3, SUSD1, GJB2, MEIS2, LRRC8D, SCARB1, GRTP1, CCDC150, SRCAP, FBXO22, DNAJC4, NET1, BRINP1, NPDC1, IGKV2D-30, RGCC, C2orf68, SNX32, ANLN, AGR2, PALMD, TRIM44, PTK7,
ARMH4, SMPD1, SRPX, BRD2, RASGRF2, FBH1, HECTD2, YWHAG, FSCN1, CLIC5, ADD2, TM4SF20, C1orf146, ZNF844, POLR2K, HDGFL3, TNXB, ANKDD1A, FAM86B2, ID4, FERD3L, CDKL1, ARFGAP2, DCAF4, PCNX2,
PAX5, NUDT1, ERAP1, IGLV3-21, MRFAP1, PHKG1, ARB2A, NSMF, KCNJ1, IRGQ, UQCRH, PIDD1, PRPF8, NPHP1, KCNIP2, NOL8, TMEM215, EIF4EBP2, PDE4A, VASN, SEMA4G, AKAP13, PSMB10, COL9A2, KCNH3,
EP400P1, FAH, ENO4, CDK7, CHI3L1, TBC1D8, CLDN7, IRAK3, TMPRSS9, TUBA1C, CCR5, PPCDC, GINS3, ANO3, PCLO, HINT1, STARD9, TYR, NTF4, DAB2IP, ACY3, GPHRA, MAK, BRD4, ARHGAP29,
HPCAL1, IGHV1-69-2, SNX15, CBX4, ZNF101, GPS1, TMEM116, DDX19B, ANTXR2, PTGS2, C1QA, NOS1, FCMR, IGHV3-21, NOSIP, ANGPTL6, KIF2B, VEZF1, AXIN1, HBB, COL6A1, F2RL3, AFM, RHBDD3, IGF2R,
TBC1D5, OCEL1, SBSN, YKT6, TXNRD3, CHAMP1, MYOZ2, ALG11, BOLA1, SNRNP48, GGT2P, CCR10, ANXA8, MTNR1A, HTR7, SLC25A21, HERC5, TRAJ25, DSTN, C1orf35, MFAP2, MTMR2, PRR30, KCNA3, FOXN3,
AXIN2, ADK, TCF24, APOBEC3A, LAT2, HEBP2, KLKB1, NCAPD3, LMO4, TTC21A, ERFL, TRERF1, KANSL1L, ACTL6B, TSPAN14, CXXC4, GALNT13, TPP2, ST8SIA5, CASZ1, DICER1, OXA1L, MED14, MAL2, OR11A1,
LTBR, UBLCP1, KEL, TRBV6-6, KIAA1755, CAV3, CCDC88A, MESP1, INO80B, ALCAM, KAT8, MELTF, MANBA, APOB, HBZ, ACTBL2, SLC43A2, MIPEP, ZNF491, SLC25A24, BEX3, ATP2B1, BRIX1, ASB6, CLDND1,
UBD, MEIG1, FOXI3, SLC26A10P, KCNA1, PRUNE1, PTCH1, PSMB8, RPS27A, SPNS1, PRR5, LSS, USO1, MEIS1, TRAJ27, PPP2R2C, LYG1, CUZD1, SMIM1, MYBL1, SMC5, C9orf50, SMIM20, PDF, PARN,
LENG1, SRD5A2, ST6GALNAC3, PHB2, VAMP7, KLHL18, MCOLN3, ZFP28, FMNL3, LOX, CASP3, GPR157, GPR34, ANAPC7, LONRF3, CDHR3, TRMT10A, PYM1, MUTYH, MYD88, MKRN2, ISCA1, ITGA11, RPA2, MAGI2,
KRTAP2-4, KDM2A, MYH7B, NMRK1, CCDC159, SDK1, LHFPL1, COPA, RAPGEF5, CD28, SH2B2, CXCL12, ALKBH1, HCN3, H2BC3, C22orf46P, MMACHC, DNMT3A, YY1AP1, GNGT1, HRH4, PLK1, TASOR, PLXNA1, CNOT6,
POU6F1, ZFP1, GCGR, PODXL, CHID1, HS3ST3B1, B4GALNT2, ADPGK, HDAC9, RNF32, PTGFRN, ADGRD1, CYP4B1, WASHC2C, FAM241B, TRAJ30, CCDC195, DHRS7C, ADPRH, ZDHHC9, OR4D2, PRKD3, LUC7L, SYT17, BAMBI,
PIGZ, FAM162B, SLC39A3, ATG9A, SEC61A1, ABCA4, RUNDC3A, THSD1, TYW2, SLU7, DPYSL5, MRAP, IZUMO1, IGLV3-1, NPY, TAPBPL, CASP6, FAM90A1, TBCE, DNHD1, KCNK9, RAB2A, RCC2, GNAO1, SCGN,
FFAR1, ZC3HC1, OAS3, TFPI2, RPRML, CCSER2, CAND1, GIMAP6, PLA2G2C, GALNT11, ZNF740, ADAMTS4, SUPT4H1, CDR2, CFAP20DC, ANP32B, CNTN5, MVP, RPL35, CTNNBL1, ZNF460, DDIT4, LMNTD2, TRIM55, KIR3DL1,
IZUMO1R, CIT, FAM167A, ZNF280C, LIN7A, CTRL, MARCHF9, GET4, SEPTIN9, CPNE7, ARHGAP35, SH2D6, PTGES2, SLCO4A1, CES1, ACADVL, TAOK3, PPARD, ECI2, KIRREL1, CNTNAP3, CSDE1, ZNF778, FOSL1, SF1,
CDO1, MAP2K7, YJU2, LPA, ATG4B, SAMD8, MFSD6, UGGT1, OR5H15, PRMT8, CCDC152, ACKR2, TENT5D, CORO2A, CBLL1, H2BC18, NUP42, PIGL, PRDX6, TRBV7-7, OARD1, ATP6V1G3, SLC43A1, ZNF99, TAX1BP3,
SRARP, WDR27, LINC03042, TMEM212, SPATA2, BTN2A2, MSANTD1, AKT2, TMEM14EP, RIPOR3, HABP4, CCDC22, RBL1, RADX, RITA1, BLOC1S4, INHA, DYNLRB2, ROPN1B, IL33, ZNF211, SERTAD2, PCIF1, TMED7, LYNX1-SLURP2,
CDKL5, TRAV26-2, NDUFAF2, ZNF394, ATP6V1E2, CEP85L, URB2, NXT1, ZSCAN31, LRRK2, GIMAP8, CELA3B, IGLV1-36, ADCYAP1, ONECUT2, LYAR, CST3, VSIG4, DSEL, ABCA2, FAM133B, S100A10, NME2, GAST, RELA,
GHR, ZNF766, PRPH2, TCTN2, TSPO2, ITGAE, NCBP1, CRYL1, TRAV29DV5, AFG3L2, RSRP1, PNPLA6, TGM5, PPEF2, LRPAP1, PRF1, IRF2BPL, DENND5A, DGCR8, HEATR3, RD3L, TIMMDC1, DNAJC28, KCTD8, LMNA,
MFSD12, CFAP97, GPAA1, SLIT1, ZNF813, GPR151, ACSL5, DRD5, FBXW11, TPST2, PFKP, CDK11B, RBBP9, MLLT3, VSIG10L, CAMK1D, GOT1L1, EFR3A, TRMT9B, GUCD1, ZP2, ZNF324, GOT2, LAGE3, RCBTB1,
PDAP1, TMEM8B, ARL9, ANKRD6, ASXL1, IFI35, TACC1, HTR1D, ANXA6, IL7R, FOXC1, FAM120A2P, AQP12A, RIMKLA, ADGRF4, FNBP1L, UBA7, OR6K2, CDC40, ARRDC3, VIPR2, DKK4, GPR141, PRMT7, TRBV20-1,
PARVG, KNSTRN, LPAR4, CYTL1, ERMN, VASH1, DRAXIN, SLC6A9, CLINT1, C17orf100, CLEC3A, HAS3, ANKFN1, RILPL1, RPAP2, PAIP2, STUB1, INSM1, GGNBP2, CPNE4, BCL2L11, MIA-RAB4B, FKBP5, PRSS58, KCNG2,
SCHIP1, POLR3C, SLC25A44, ZNF324B, LMX1A, OR8B3, ITSN2, ALK, MCUR1, B4GALT4, TNFSF4, TMC8, WDR82, ETV6, ARGFX, IQCJ-SCHIP1, CFAP107, RGR, SAC3D1, PTPDC1, PITPNB, PALS2, DYNLT2B, API5, NPFF,
SMKR1, LRRC37A, C5orf15, IL2RG, UPF1, DPP7, CARF, TRIM7, KLHL35, YWHAE, PPP1CA, SELENOP, COX10, DNM3, LARP1, TCF7L1, FSCN2, DNAH3, ZNF540, SNX30, MMP23B, NBAS, YDJC, NOTCH4, DMWD,
IGHD6-19, SLC4A8, ARMC8, G2E3, SCAI, GSTA5, AIFM3, OR9Q1, MMP26, CIITA, MBL2, CSNK1A1L, OR5M9, CAPZA2, TRAV12-3, C4orf51, ICAM3, NPM3, AGO1, FER1L5, LYSMD2, KALRN, FRAT2, RPS3, SEPTIN7,
MGAT4B, ABHD13, TNFRSF10A, OR51F2, TRIM36, MAPK8IP3, SLC18B1, TRIM62, THUMPD1, ARID3C, CNPY3, RIDA, PROSER2, KLF6, TM4SF18, FGF11, PRELID3A, ROR1, ZNF529, NENF, MFHAS1, AZGP1, ALKBH8, DHX38, CHRD,
NOG, NMS, FOXH1, AIFM2, CIRBP, CACNB1, REEP1, RPL7L1, KDM3A, LRRC38, CCN4, TUBA1A, PCDHGB5, ZDHHC7, LCE1E, TRAIP, SAMD13, RNPC3, CCP110, PPFIA4, NUDT9, BRSK1, BTG2, HIPK4, PSEN2,
FAM120A, PPP1R3E, ZNF628, RHOBTB3, COL12A1, GABARAPL1, LGALS3, NDNF, FAM8A1, ZNF667, BOD1, PTRHD1, PPP1R11, SDR42E2, RHEB, EBPL, SLC9C1, SAMD4A, DDO, SESN3, KAT6B, TKTL2, GPALPP1, PRXL2C, AKIRIN1,
KLK7, DNAAF19, NTMT1, UBE2T, CHRAC1, CRACD, AMZ1, ACAD9, SCARA3, FAM53A, RAB40B, IL37, TOGARAM2, GARIN4, HDDC2, RABGAP1L, RCHY1, CLASRP, WDR12, ARPC1B, MALRD1, MACF1, CT62, RDX, MS4A1,
SLC1A6, RIIAD1, SNRNP35, ARHGEF19, RPUSD1, SMAD4, FAM161A, KRTAP13-3, TMEM181, PIK3C2B, DAW1, RIN1, NAA11, GABRA5, ZNF814, PMEPA1, HAUS2, COG3, MCUB, GOLT1B, POLR3B, GOSR1, PKIB, TCEAL4, POLL,
SUMO1, SMDT1, KRCC1, RGPD2, ZNF256, RAP1GAP, CUL4A, CHN2, CXCL1, GHRH, ZIM2, FAM162A, TTLL5, DEFB115, DOK5, STX6, A3GALT2, FAU, ZYX, POR, COL15A1, MISFA, RXRB, CFAP65, ALDH1L1,
MB21D2, TET3, FRAT1, LCE3D, ZSCAN1, ZNF622, PSAT1, OSCAR, TFF1, ZNF630, CAVIN1, PTPRK, CEP104, CCDC30, RNF183, RSPO4, ADRB2, STK31, THAP9, ITPA, EXOC2, AKR1C1, OR5AP2, IDO1, ARL2BP,
FUT3, ZBTB6, RACK1, MIOX, OR5M1, CTDSPL, NAT14, NRG1, ABRAXAS1, HSDL2, MAP3K19, FAM24B, ASCL4, PCOLCE, DYM, GCG, BANF2, SNX6, FBXL4, COG6, SLC7A8, DIRAS2, XRCC5, CYP27B1, TCF25,
GPR152, ATM, MRGPRX2, ATP5MGL, LDAH, NPLOC4, KBTBD4, LRRD1, MYO1H, RUVBL1, GLIPR1L1, LAMA4, CD8A, PPP3R1, OR52A1, PRAC2, USP25, PMM2, CNTLN, CAVIN4, DNAH10, HLA-B, MYOM1, ZBTB39, BCL2A1,
MERTK, IGHV3-13, PLEKHB2, KRIT1, RUFY2, PCED1A, MAU2, IGKJ2, RBM4, RAB40AL, DNAH17, ABI3, SEMA3E, SEC24B, CTNS, TPSB2, CHMP5, RTF1, LIPJ, LRRTM3, SLTM, RXFP3, TIGD3, VN1R2, SUN1,
HDGF, TSPAN9, PLEKHH3, EIF2B4, MRPS18C, MRPL13, CATSPERQ, CDK2AP2, ZNF738, MAS1L, PRB2, DHX40, MACROD2, TFCP2L1, BATF, ZNF649, AJUBA, CSF2, MUC5AC, P2RY14, AKR7A3, HDAC4, KRTAP5-6, NKX3-2, KRTAP9-8,
BAG6, ANKEF1, EFHC1, CEACAM20, ARHGEF38, MARCHF1, KLB, RNF121, MPP3, RNF144B, WDR26, DCLK1, QRSL1, ORM2, C2, TOMM40L, PPP1R2B, RPS2, A2ML1, ALKBH2, ITPRIPL1, KANTR, GLDC, DMAC2, ETV4,
EDC3, IARS2, KCNJ14, PANK3, WDFY1, NEK8, CCDC146, ZNF554, ESPNL, CMC2, MNAT1, TRAPPC13, CDX1, EYA2, TBCB, ERC2, DUS4L, RPL17-C18orf32, STOX1, SETSIP, DENND11, MFAP3, TOMM20L, RMND1, MYBPH,
IFT22, CDKN2A, CYGB, CFAP90, CDKN3, NPY5R, TRGJP1, TRMO, TAF1L, FBXO24, TRDJ3, TCAF1, LY86, ZNF593, MORC3, BRPF1, FRMPD2, INO80, FDXR, ZSCAN30, NIPSNAP2, DNAJC14, PRKAA1, GJD2, TAOK2,
CPM, HES5, SNU13, TRDN, TRAJ44, SPATA45, APC, LRRC1, HSPA14, ABHD3, NKD2, FNDC3B, UBE2F, CFAP54, FFAR2, ZNF181, ATOX1, TF, NKAIN3, TRIB2, DOCK5, DHX16, INCA1, SEC24A, VSTM2L,
CREB3L1, ZNF681, ZCCHC9, MEIOSIN, PRPF39, RASSF4, ARHGAP32, APOBEC3F, ABHD4, HOXD1, LHCGR, ZNF395, EEF2KMT, FRRS1L, PAXIP1, ARFGEF1, OR6P1, RNASEH2C, BAAT, MELK, LRRC8A, RNASEH1, VSIG1, TMCO1, CATSPERG,
PRICKLE4, CUX2, TRAJ12, PHF19, CLCN7, MARVELD3, HTR2A, SPG7, IL18RAP, GBX1, GABBR1, DOK2, DPT, SCAF11, ACTG1, SRRM4, CLIC1, NAALAD2, PEX12, NRIP3, MTOR, ACOT6, BRF2, CCDC191, SLC33A2,
CBFB, EME1, MUC15, SAYSD1, SCGB1C2, SEC61B, ADGRG3, KIF17, CMC4, ZSWIM6, PHF3, GNAL, POLR2J2, GRK2, CLASP2, KLF9, ANKUB1, RUSC2, RNF157, TPPP, MUCL3, MAP4K1, RNF126, NAP1L6P, GDF11,
SGCZ, CCDC88B, ZCRB1, IGLV7-43, ADIRF, PITPNA, BRPF3, IGKV2D-24, TBCC, KIF16B, HNRNPR, ANTKMT, RPL7, NEMP1, YTHDF3, MRPL55, BUD31, AQP3, TGFA, SERPINF2, TMEFF2, MRPL18, UGDH, MAP2K4, IL1B,
TAS2R38, KCTD9, TMEM278, RECQL5, SARS1, PLEKHG5, GADL1, VPS39, TNIK, PCDHGA6, EVI2B, TESPA1, IRF3, SDF4, FXYD3, FMN1, PRMT5, PDE3B, NPS, TMLHE, RPL15, KIFAP3, KATNAL1, GART, DHX33,
DRC1, ESF1, TAMALIN, PAPPA2, GOSR2, CDC42, LTA4H, LGMN, DHX37, FAM78A, UQCRC2, CEP120, PTGES3L, CHD3, MRPL10, NAV3, KCTD21, ACBD7, OR5H1, ERCC6L2, TAF7, DYNC2LI1, TAF8, ASCL2, NDUFV1,
NHLRC4, SHISAL2B, MRPL28, TTI2, COPS7B, FAM120C, ABCB10, GSDMA, TRBV11-3, SLA, NRDC, TKT, ZFP90, NBPF19, USP6, NFATC4, RGS5, TMEM74, ANAPC5, SFSWAP, EFNB2, MPZ, SRP14, GREP1, CARINH,
RPL7A, RGS8, VCF1, TMEM161B, NAP1L2, IL12RB2, C19orf84, MMADHC, BMP7, LOC730098, RNF6, LRIG3, NAXD, KRTAP12-1, MICU2, KLHL11, HSPA1L, ASGR2, TAS2R4, RBPJL, CBX5, OPRD1, TBXA2R, IFNA14, FSTL4,
ABHD10, PDX1, CFH, ACTR3C, ZNF836, THBS3, DAPK1, ZNF559, GXYLT2, PGS1, C19orf85, TIMD4, PLCG2, POLI, CERS6, GBP5, MAN2A2, GATAD1, ATP6V0D1, MAPK8IP1, PTBP2, SPACA7, MTLN, DNAH14, TRMT5,
AK8, ABRAXAS2, SDC3, SCAMP3, PDE7A, CTSH, NPHS1, FBXO4, PPP1R13B, OMA1, MAGOHB, STX7, VAV3, ZC3H12A, TMEM176A, LSM14A, EPHX4, PACC1, MS4A5, MAGED1, BAD, STOML3, OR13C4, KRT25, ZNF525,
ZNF780A, RPRD2, PTAFR, RGMA, GIMAP7, KPNA1, SLBP, KCNMB1, PATE3, DTX3L, TBX1, DPP6, LAMB4, OBP2A, OR2T1, PROM2, PKM, DLL1, DCP1B, MSMB, MORN1, STAP1, XKR4, PHAF1, ERCC6,
PCED1B, C1orf210, ITGA2, BBLN, VPS33A, SLC7A6, TNFRSF10D, TUBA3C, SH3BP5, ART3, C11orf42, PSMD13, ARL2, MPHOSPH8, RBMXL2, NCAN, SLC41A2, ANKRD26, PSMB7, EIF5A, RRAD, CMTM1, TOX, HIP1, PHRF1,
SOCS5, SDHAF4, PLCL2, STK40, ARMCX6, IL1RAPL1, NANOS2, TTC27, ST14, PRKD1, LECT2, TMEM17, MFSD11, TESK2, GRHL3, RAB3GAP2, ASH2L, LRRC9, ADAR, EBF4, DGKQ, HEMK2, PTGDR, ACE2, FRZB,
PLA2G7, GPER1, MMS22L, BACE2, ADGRB3, TSHZ3, CABCOCO1, MTRF1L, TRAJ1, AVPR1A, NCF1, PBX4, BHLHA15, TNNI3K, VWA5B1, GRN, MARCHF3, RUNDC3B, GML, HGSNAT, FSTL1, DAGLB, CCDC102A, PRTFDC1, ANKIB1,
SMIM39, SUN3, ICA1, DPM1, C4orf33, RELL2, RNF149, OVCA2, KIAA0408, SMYD3, MYO10, KRABD1, CNGB3, DNAAF1, PCDH10, RFX6, ENDOD1, SPRY4, CALCA, UNG, TBP, DPYD, RBM17, DDAH1, ASPRV1,
CD300H, LRTM1, REM2, LCE2D, TRAJ35, FAN1, TNK2, OR10J3, LEP, MS4A14, MPZL2, CSNK2B, ZBTB22, NHLRC3, C2CD4B, TLR7, SNTB2, CBR1, SAMD9L, THAP5, NANP, EIF5A2, INPP4A, EHMT2, CTSF,
OR5D14, RNF217, FAM234A, ARRDC1, CCDC13, AOC3, EEF2K, TRIM24, STPG3, OR13A1, FIS1, RAD51D, OOSP4A, GNPDA2, GREB1, TLR9, MLKL, TVP23C, DUSP9, MOV10, NUMB, B3GNT7, HOXB5, MIMS1, LINC03040,
PTPN9, STC1, UCP3, SLC8A3, WDR37, MTBP, EIF3B, TOP1MT, GPR32, RPL27A, SIRPG, HEY2, VAMP1, LDLRAD3, KLHL10, FERMT1, DNM1L, ZNF707, PLIN5, C5orf63, MAGI3, BABAM1, SLC24A5, FMO2, DRC5,
CFAP70, SUGP1, PGPEP1L, TRBV23-1, FNDC1, OR11H4, PFDN6, PFDN2, PSG5, CD320, DCTPP1, IMMP1L, B4GALT3, RPS6KL1, GSTO2, STRBP, C11orf96, PDZD8, COPB1, SERPINA4, GABPB2, THOC7, SAP130, EEF1B2, OR6B2,
NARS2, EFEMP2, CDK1, CCL3, MZB1, C17orf113, MARK2, NAPRT, RAB11FIP5, TMEM272, EPHA1, FAAP20, PITHD1, NRP1, TMEM164, IGSF6, CRISP1, ADAMTS8, ACSM3, ITPK1, COL8A1, TSGA10IP, LCN12, MAPK12, ENDOV,
GCNT4, LDLR, IFT57, EPB41L3, CFAP73, NFKBIE, RPP21, LEPROTL1, METTL22, FAM3B, SLC39A10, HOXB1, SOS1, CAMK2B, LSM4, RAB7B, RIMS1, GRIK2, FOXB1, ACSF2, ADI1, RPL10A, ATP5F1A, MYH10, SUN5,
STAT6, SPG21, EVA1A, MTRFR, SYNC, MAP7D1, FADS3, PGLYRP1, RNF138, CENPF, AGPAT4, TRUB2, SMIM32, ADRB3, TMEM242, MANF, ZNF492, SLC35E4, NEU3, DYRK4, MCM2, DPPA3, OXCT1, TRBV11-1, PIGG,
SLN, AGAP5, TRBV5-1, TRIP10, AGAP3, KCNK5, NAPSA, NHSL2, FAM218A, CUEDC1, PCYOX1, TMEM54, RTCB, CD2, HPDL, TCF4, ATP6V0A1, OSBPL11, SULT6B1, CCDC198, FAM187B, NME7, E2F1, FGFBP2, AFTPH,
MCCC1, C2CD5, SCYL1, DNAJC16, TMEM101, NELFE, DACT3, NCKAP1, ACSL3, ADAMTS7, CFL1, PFN2, MRC2, MYO7A, ARMCX3, SLC1A3, GSX2, IGSF9B, TRNT1, AR, ALDH16A1, WNK3, GSPT2, ST6GALNAC6, UGT1A4,
CST9, CALHM3, TMEM98, KRT6B, ABCB1, BPI, ST7L, RGS19, PCSK1N, DUSP6, AMFR, ZFP37, CALCRL, TMEM131L, TRBV5-6, SPATS1, ACSBG2, GPN2, CLPSL1, CASKIN1, PTPRO, PRKACG, SPINK1, RAPGEFL1, WIPI2,
RFT1, EMX1, FGF18, TRGV1, FBXL6, ZFP62, IL6ST, FGF3, HOXA11, DSG1, PIGO, ANKFY1, BOP1, BDNF, TMEM165, TMIGD2, GLYATL3, SMTN, SLC35B1, ZNF302, UBE2Z, CDC25A, LMBRD2, GOLM1, MXD4,
SLC26A2, S100PBP, ATG101, DLGAP3, PRR25, HOXB13, IGLV4-60, ST8SIA3, DROSHA, CYP3A4, NOL9, ZXDA, CXCL8, PXK, TRBV7-1, THUMPD3, PELI3, SAG, PCNX1, WNT5A, UBXN2B, MGA, MORC2, FGL2, GLOD4,
DUSP14, IPO7, FBXO21, SPOCK3, GALNT9, TAF6, TRMT61A, PLPPR3, CCN6, ANK2, CKAP4, MRPL16, PLA2G12A, LTBP4, SDHC, RTL10, VPS45, KLRB1, OR4K1, MBLAC1, CROCC2, CSH1, TCF12, APBA2, CCDC9B,
ETV2, CIMAP1B, YTHDC1, BATF3, ACAA2, C15orf40, LHX6, MYLIP, TNIP1, DLG5, ATP8B4, RAC1, ANGPTL1, CDR2L, KLHL41, SHANK3, LMNB1, ENPP1, NUP210, PTGER1, C9orf72, KANK4, ZNF470, PRPF40A, STAB1,
PPDPF, ZNF133, DGAT2, KLHL15, IFT70A, TZMP1, COQ9, CTTNBP2, TIMP2, HPR, PHF24, TPSAB1, ABHD14B, MTFP1, FAM237B, GBF1, NFXL1, FBN2, PIP4P1, MED28, RBP3, TMCO4, ARHGEF25, CUL2, PDE2A,
IQCJ, RGS1, WSCD1, NME6, PEAK1, SLC30A10, ARPC4, LOXL1, CRYGS, CYP26A1, SSBP1, ADGRL3, PCSK5, BLOC1S2, NCCRP1, SUMO2, LIPG, CFAP221, THBD, CDH11, WAC, BTNL9, STRA8, TEX48, STAT5B,
LILRA4, GATD1, AGPS, STK17A, BMP2K, DNAJC25-GNG10, HIRIP3, WDR77, PATZ1, M6PR, APOBEC3C, KITLG, C1orf226, AGBL4, TLE7, PRR36, PDE6D, PEX5, SHROOM3, POU3F3, C13orf46, TET1, NDUFA5, AFF1, MKNK2,
TRIM22, STMN3, OR2L5, PRPS1L1, HNF1A, NRCAM, ANGPTL8, GALR3, CST6, KCNJ5-AS1, NOP53, CEP57L1, DET1, BMP8A, GIMAP1, KRABD2, KIF19, IGHD3-3, TRIM14, UBN2, SPIRE1, VBP1, ANKRD23, GJC1, TRDJ2,
APOA4, PSORS1C1, DNASE1L3, ZFYVE19, SH3BGRL2, MSRB3, DTNB, UPK1B, RABAC1, WFS1, ENY2, COA1, NPHS2, FBXL17, AEN, PCDH11Y, GSTA3, OR8K1, GOLGA8A, MRPS25, ADAM33, ACTN4, HOXA3, SERPINI2, ITIH4,
PPP2R2A, TTLL4, CTXND1, GRIN2B, MRPL45, OR5K2, RNF19B, ZNF165, ZFAND5, NUB1, TIMM23, CPAP, FOLH1, ASB13, EPHB1, CCDC14, RNF8, SERPIND1, TRAPPC4, STS, RELCH, JMJD1C, IGLV6-57, SCEL, SLC9A7,
CXCL6, G6PD, CATIP, BCL2L13, NCKAP5, SOX6, USP28, RSKR, ATP5MF-PTCD1, BBS7, RPL39, IER2, SNRNP27, TRBV20OR9-2, CD101, IL17RB, PROKR2, CTSD, SLC24A1, HCK, ZNG1E, EEF1E1-BLOC1S5, DKKL1, OR8B4, SMIM29,
SLFN12L, SIGLEC15, NLRP3, TMEM235, SLC6A5, CXCL13, SAMD10, ETAA1, GOLGB1, TLE3, WRAP73, LPP, PPP2CB, IRF2BP2, SIT1, ONECUT3, REXO2, WDR41, SOBP, RBM38, OR7G3, FAM204A, CBR3, RFXANK, TRIM16,
KCTD6, PLVAP, PHLDA2, MAP1A, PRAMEF1, PDE4DIP, ACAA1, STT3B, FUT1, NLGN3, PHTF2, CRB2, ADH4, LRRIQ1, MRPL9, APOBEC3B, FBLL1, ARL14EPL, CHMP4C, ALX3, C11orf21, NBN, ING4, ARL13B, SYN1,
TRPV1, DMBX1, ZNF600, DNAJB6, CD79B, DERL3, THSD8, MMP3, ASTE1, C2CD4C, SPIRE2, MCOLN2, CAMSAP1, CHKB-CPT1B, SLCO3A1, KCNC4, MAPRE2, FOXB2, HSD17B12, GPATCH8, BEAN1, TPRA1, GUF1, TMED3, TET2,
SPI1, SRMS, ATP6V1G1, RNPEPL1, CEBPG, BDKRB2, KPNA4, SLC5A2, PRDX4, SKIC3, ZNF223, B4GALT6, TRBJ2-4, RABIF, MKS1, RELL1, ATP6V0E1, MANEAL, ARID3A, SETD2, MYOCOS, KCNK3, KRTAP4-7, HSPA4, TSC22D2,
FGB, DRAM1, CDK5R2, C2orf78, KIF5C, S1PR1, METTL25, RPS13, SLC29A4, KRTAP12-3, IRF9, SPATA20, ANKAR, CIMIP6, NPHP3, PHF1, FKBP1B, C1orf198, ABI1, CDIN1, SDHAF1, MLF2, NBPF3, ZNF560, CTH,
VPS33B, RBP7, PIK3CB, LMO1, STK3, TLE4, H2AJ, F3, APELA, TSNAX-DISC1, TOE1, DUSP13B, TMEM150C, CYS1, CRX, ABHD17A, CAMLG, LMAN2, TUSC3, OR10G6, MUSK, TRGJP, SERPINB1, RBBP8, NR3C2,
CCNB3, CDH18, NPHP4, PGAP2, DZANK1, DCAF6, ELK1, ZNF701, PAX9, ARHGDIB, AMIGO2, RARG, KLRC3, ECHS1, PCDHA12, RAB6C, DCT, FAM91A1, SIN3B, HAO2, BRD8, PITPNC1, FCER2, SCN2B, ASB7,
UBB, NBR1, KLHL22, ZNF134, CCNT1, PDZRN4, CCL24, FAT4, TCEAL1, ADGRF3, CNP, RREB1, KIAA0040, RPUSD4, MSANTD3, NXF3, ALDH1A3, EPB41L2, TRIOBP, OSBPL2, OR8D1, MBD2, SLC9D1, MRNIP, HSF5,
CLEC9A, RNASE2, SCAP, HACD1, ADAMTS12, CIZ1, TIGIT, MMP8, CCNQ, PRG4, KGD4, FERMT3, FANCD2OS, GPN1, NPC1, LCT, MCM10, RFPL4B, RNASE13, POLR2J3, DCAF12L1, SCN1B, NXNL2, TMEM178A, RNF125,
BICDL1, ZNG1A, TAAR9, PPP1R27, RSPH14, SORCS1, STAT5A, LHFPL3, BTLA, ZC3H7A, TANK, HBG2, HTR6, CNTROB, HOOK1, LSAMP, MTHFD1L, ZNF91, SMIM5, FAM228A, MBD3L1, REEP2, AIPL1, KPRP, CFAP97D1,
OAT, GGPS1, TRAJ46, BLTP2, DHRS4L2, TULP3, DENND3, PHLDB1, ALDH3A2, DNASE1L2, ANKRD40CL, INVS, CHCHD2, TEAD4, SLC12A1, CDC42SE1, SULF1, ARAP1, ZFPL1, TDRKH, NOL3, RNF220, SEC13, MYL6, IGLJ1,
EIF4B, TRAV8-6, PEA15, ZNF444, POLK, TNFAIP1, TMEM198, OR2K2, BBS4, AKAP3, DGKA, SNX10, ALG10B, ENAM, TARS1, ZNF761, WDR81, AGMO, STMND1, C2CD3, GLIS2, MGAT4C, UTP4, CHST8, STMN2,
SELENBP1, CHKB, CARD16, NELL1, IFIH1, ZPBP2, ENTPD5, ARID1B, SOX7, FANCD2, MYLK, FETUB, ARRDC5, ARHGEF7, MAFK, RBM27, TFE3, CDH19, TCP11L1, MGST2, AVPR2, PPM1A, SHANK1, SLC44A2, RPRD1A,
RPS6, PNPO, RANBP10, GCM2, MOBP, ARL15, ADGRF2P, BMERB1, GPR4, RPS6KA4, AGBL2, BCL2L1, MON2, MAP4, ATRAID, PECR, ADH1C, KCNK1, RAB3GAP1, PCDHB3, TAS1R3, FCER1G, MEP1A, EXD1, KIF2C,
SLC2A8, TAF4, WDR93, ZFYVE28, ELMO2, VMA12, PGAM1, LINC03043, GPRIN3, DNMT1, LY6E, RPL22L1, AREL1, SEMA6B, GPT, DCUN1D1, OR5K1, TSACC, DNAJC5G, CIB3, KLHDC4, ADNP2, TMEM105, DEGS2, CCL20,
EFCAB5, ARMC6, CLRN2, HCRT, BORCS5, GZMA, FABP5, OGFOD2, C1RL, FAM151B, PMIS2, OSMR, BAG1, CLLU1-AS1, CHCHD4, PRG3, CREB5, L1TD1, PCDHB14, SAXO4, ETFB, SMYD2, HARS1, TELO2, ATP23,
N4BP1, GRB2, CYP8B1, EDARADD, FCHO2, MVB12A, C1orf56, PGAP6, AMT, PDSS1, SETD6, CENPO, WEE1, FAM220A, HCAR3, BRCA1, IFT46, PRPF18, ABI3BP, MEP1B, MUC13, RASSF3, BSCL2, TYW1B, TMEM247,
CD58, C3orf49, MFAP5, NDN, SGTB, WDR45, ATP13A2, ZNF80, CABLES1, DAP, APOBEC4, ZNF562, PPME1, TRAF6, NSG1, MTG1, CSPP1, LRIG2, NEK11, SPZ1, CDC25B, SVBP, OPRM1, SENP6, PNP,
FARSB, POLD3, WNT9A, APOF, GLRX3, FAM181A, CHRNA5, KLK8, WAPL, NCDN, SPATA2L, ZBED5, CLC, BRSK2, UGT2B17, SSX2IP, HAND1, FNDC11, TRPC7, NEGR1, ZBTB18, ZNF596, TBC1D28, CRYGN, KCNC2,
FHOD1, SLC71A3P, GATA6, PCYT2, HUWE1, SERPINB6, IL20RA, C5orf22, BHLHE23, PRSS46P, ARTN, ZWILCH, PLOD2, LMBR1, MS4A6E, TMEM171, RASA4, H2AZ1, KDM4A, IL2RA, SLC25A51, CENPL, MZF1, CUL5, RBMXL1,
CYB561D2, BEX4, MINK1, MYCT1, SKI, DNAJC10, ZNF654, TSGA10, NME8, GALNT16, SYNGAP1, NR0B2, TMEM41A, TAB1, KRT19, CSMD2, MTERF3, SMG8, PRR33, TMEM229A, RBBP4, CPAMD8, DYNC1I2, SUCO, CFAP53,
METTL3, PARG, TMCO6, KAZN, STAMBPL1, CTU1, RTKN, CCDC88C, CSTB, SLC25A43, HK3, XYLT1, H2AC18, OR4D9, MYL3, ZFAT, MIS12, CLCA1, FLYWCH2, MPP4, SLC47A2, RRAGA, TRAJ43, VPS18, ZNF300,
CHURC1, MEX3B, UACA, CA11, CEP162, IGHJ4, IL24, LELP1, HOXC5, CLK3, CNOT12, SCARF2, SPARC, KMT2C, PIK3R1, PEBP1, DBNL, NALF2, HGF, SLC45A1, ANK3, TOM1, NOA1, RGN, CLIP1,
PAXX, ZNF777, TRPA1, DNAJC5B, ASXL3, TEC, SPEM1, FDFT1, ALOXE3, WNT1, NRXN2, GPR33, NDUFS1, PHF21B, ISLR, MPDU1, SLC22A24, UBR5, COA7, BAHCC1, MACC1, PURB, DRGX, TMEM151B, USP42,
SNCG, GCA, TMEM53, ERI3, CHMP3, SLC5A9, CACNA1C, SYNPO2L, PEX13, RHOBTB2, SLITRK2, OR14A16, ANXA8L1, CCDC166, WDR11, CD46, EXT2, ATAD3B, CCDC169, BPNT1, ZNF396, HECW1, HOXA7, ZNF227, WFDC1
